GO term: cis-regulatory region sequence-specific DNA binding
Species: Escherichia coli K-12
Database: Gene Ontology annotations
Description: Binding to a specific upstream regulatory DNA sequence (transcription factor recognition sequence or binding site, located in cis relative to the transcription start site (i.e., on the same strand of DNA) of a gene transcribed by some RNA polymerase. Cis-regulatory sites are often referred to as a sequence motifs, enhancers, or silencers.
Identifier: GO:0000987
Parent terms: is a transcription cis-regulatory region binding
Aspect: molecular function
Evidence codes: IBA biological aspect of ancestor; IDA direct assay; IEA electronic annotation; IPI physical interaction; NAS non-traceable author statement

Genes annotated directly (28):
- argR (DNA-binding transcriptional dual regulator ArgR): enables, IDA PMID:1640456; IBA
- baeR (DNA-binding transcriptional activator BaeR): enables, IDA PMID:12107134
- cra (DNA-binding transcriptional regulator Cra): enables, IDA PMID:8230205
- creB (DNA-binding transcriptional regulator CreB): enables, IDA PMID:18375564; IEA
- csgD (DNA-binding transcriptional dual regulator CsgD): enables, IDA PMID:14523117
- cueR (DNA-binding transcriptional dual regulator CueR): enables, IDA PMID:11136469
- deoR (DNA-binding transcriptional repressor DeoR): enables, IDA PMID:3004952; IBA
- dgoR (DNA-binding transcriptional regulator DgoR): enables, IDA PMID:30455279; IBA
- dinJ (antitoxin/DNA-binding transcriptional repressor DinJ): enables, IDA PMID:22026739; IEA
- feaR (DNA-binding transcriptional activator FeaR): enables, IDA PMID:24013633; IBA
- fhlA (DNA-binding transcriptional activator FhlA): enables, IDA PMID:8034727; IBA
- gadX (DNA-binding transcriptional dual regulator GadX): enables, IDA PMID:11976288
- glrR (DNA-binding transcriptional activator GlrR): enables, IDA PMID:19843219; IBA
- kdpE (DNA-binding transcriptional dual regulator KdpE): enables, IDA PMID:1630316; IEA
- lacI (DNA-binding transcriptional repressor LacI): enables, IDA PMID:4915295
- lldR (DNA-binding transcriptional dual regulator LldR): enables, IDA PMID:18263722; IBA
- lrhA (DNA-binding transcriptional dual regulator LrhA): enables, IDA PMID:12123461
- lsrR (DNA-binding transcriptional repressor LsrR): enables, IDA PMID:19636340; IBA
- modE (DNA-binding transcriptional dual regulator ModE): enables, IDA PMID:10446207; IDA PMID:8550508; IBA
- nadR (DNA-binding transcriptional repressor/NMN adenylyltransferase NadR): enables, IDA PMID:10464228
- norR (DNA-binding transcriptional dual regulator NorR): enables, IDA PMID:15375149; IBA
- oxyR (DNA-binding transcriptional dual regulator OxyR): enables, IDA PMID:2693740; IDA PMID:8087856
- putA (fused DNA-binding transcriptional repressor/proline dehydrogenase/1-pyrroline-5-carboxylate dehydrogenase PutA): enables, IDA PMID:11294639; IDA PMID:18586269
- rbsR (DNA-binding transcriptional dual regulator RbsR): enables, IDA PMID:1304369
- soxS (DNA-binding transcriptional dual regulator SoxS): enables, IDA PMID:7891555
- tdcA (DNA-binding transcriptional activator TdcA): enables, IDA PMID:7928991
- yqhC (DNA-binding transcriptional activator YqhC): enables, IDA PMID:20543070
- zntR (DNA-binding transcriptional activator ZntR): enables, IDA PMID:10608803

Genes annotated directly: enables, IBA (32):
exuR, tyrR, ydjF, fadR, fucR, rtcR, eutR, agaR, nanR, sgcR, rspR, yieP, zraR, ulaR, uxuR, mcbR, pdhR, lgoR, srlR, csqR, atoC, glnG, hyfR, yjhU, dhaR,
yciT, prpR, glaR, ygbI, glcC, ygeV, pspF

Complexes and other annotated entities (8):
- MazEF toxin-antitoxin complex: enables, IDA PMID:11071896
- ChpBS toxin-antitoxin complex: enables, NAS PMID:15901733
- YafNO toxin-antitoxin complex: enables, NAS PMID:19837801
- HicAB toxin-antitoxin complex: enables, IPI PMID:28266056
- RnlAB toxin-antitoxin complex: enables, NAS PMID:20980243
- DinJ-YafQ toxin-antitoxin complex: enables, IDA PMID:24898247
- PrlF-YhaV toxin-antitoxin complex: enables, NAS PMID:17706670
- RelBE toxin-antitoxin complex: enables, IDA PMID:19297318
